Organism: Homo sapiens
Source: miEAA, miRTarBase mature

microRNAs (45):
- hsa-miR-1236-3p
- hsa-miR-1269a
- hsa-miR-1269b
- hsa-miR-3127-3p
- hsa-miR-3156-3p
- hsa-miR-3183
- hsa-miR-4279
- hsa-miR-4301
- hsa-miR-4520-2-3p
- hsa-miR-4529-3p
- hsa-miR-4659a-3p
- hsa-miR-4659b-3p
- hsa-miR-4691-5p
- hsa-miR-4723-3p
- hsa-miR-4768-5p
- hsa-miR-4778-3p
- hsa-miR-5009-5p
- hsa-miR-502-5p
- hsa-miR-5088-3p
- hsa-miR-511-5p
- hsa-miR-532-3p
- hsa-miR-548m
- hsa-miR-551b-5p
- hsa-miR-627-3p
- hsa-miR-629-3p
- hsa-miR-6515-3p
- hsa-miR-6749-3p
- hsa-miR-6756-3p
- hsa-miR-6758-3p
- hsa-miR-6769b-3p
- hsa-miR-6777-3p
- hsa-miR-6780a-3p
- hsa-miR-6792-3p
- hsa-miR-6817-3p
- hsa-miR-6830-3p
- hsa-miR-6833-3p
- hsa-miR-6873-3p
- hsa-miR-6875-3p
- hsa-miR-6881-3p
- hsa-miR-7110-3p
- hsa-miR-7111-3p
- hsa-miR-7850-5p
- hsa-miR-8058
- hsa-miR-9-5p
- hsa-miR-942-5p

microRNA set: CMKLR1
